# GTF2IRD2 (GTF2I repeat domain containing 2)

Organism: Homo sapiens
Source: ChEA3 tissue library, cervix
Content: genes co-expressed with the factor in samples of this tissue

Co-expressed genes (300):
SPN, FAM221A, NPFFR1, SLC7A7, ZNF713, IGHVII-30-43, ZNF793, CATSPERG, AC111200.2, TMEM130, USHBP1, PRSS27, RPLP0P2, ITIH5, ST18, TNFSF14, PDCD6IPP2, SLC24A4, ZNF843, ZNF20, ZNF430, DOCK8-AS1, ZNF567, ZC3H12D, PABIR3,
FCRL2, DZANK1, ABHD1, KCNG4, SLC11A1, LRRC57, HAMP, ZNF677, SAG, PKNOX1, ZNF554, ANKRD44, ZNF253, SENP7, RP11-113I24.1, GAPDHP72, RP11-586D19.1, CHST5, KCNJ6, TNFRSF9, SNX22, RASGRP3, LYPD5, C2orf81, RAB21,
LIPT1, IPO5P1, CCL5, RP5-1000K24.2, TSLIG3C, PPM1K, ZNF788P, CCDC30, GLB1L3, SLC51A, MR1, RPS6P20, AMD1P4, ZBTB8B, CFAP107, PSTPIP1, GPR85, ATP1A4, CDKAL1, AL353898.1, ZNF829, REXO1L1P, DAND5, MDS2, TLCD3B,
CCL22, MRPL57, ZNHIT1, FBXO27, PDGFA, WDR17, LILRA6, KCNJ5, ATP6V0D2, SLC60A1, AP006285.1, AP006285.2, CA5A, DLEC1, LAIR1, ZDHHC24, MITD1, SYP, CRYZL1, SULT2A1, PCDHA5, TMEM266, CYP20A1, RSPH3, RUBCN,
RCSD1, PLA2G4C, SLC4A8, SIGLEC10, ZNF556, RNF157, CALCOCO2, EFCAB12, NOS2P3, DDX25, SPINK9, ZNF716, SCARF1, FCN1, TCF23, PRND, RIT1, CALCRL, SP140L, TIPE3, TMEM106A, CTB-134H23.3, DOCK8, AC073055.2, BNIP3P37,
LRRC69, LRTOMT, USP8, ASPA, UPB1, TSLIG1, PAK3, C3orf62, FAM177A1, AGXT, ZNF665, CACNG2, CYTH4, ZNF487, CD209, ZNF490, TBCCD1, ZNF726, C9orf85, TBC1D27P, ZEB2, FAM9C, NWD1, SENP2, SVOP,
RP11-58E21.1, ZNF321P, ZNF90, IAH1, CCDC150, NSRP1, GEMIN6, TTC7B, GABPB2, SLC52A1, ST8SIA4, ZNF566, IGSF6, PCDHGA8, RP13-198D9.4, MYO1F, PCDHA9, RP11-229P13.2, ZNF669, RP11-1016B18.1, RP11-44F14.1, MTFMT, CPAMD8, CD28, RP11-333E13.4,
ZNF506, MYO9A, TRAPPC4, E2F3P2, C6orf141, PRKN, CYP1A2, RNFT1, SPIB, CARD8, KCNJ2, BCL2L14, NMNAT1, LY6G5C, ARHGAP15, RP11-346I3.2, OPRD1, CCNB3P1, ZNF429, ITGAX, ZNF527, LIMS1, RASGEF1B, SDC3, SYT5,
BCDIN3D, CTSS, RP11-390M11.1, TRIM73, ENTPD1, GPRIN3, C2orf92, ZNF674, AS3MT, FAM151B, ZNF439, ZPR1, RPL3P4, PDE4C, PRR19, SCLT1, SSTR2, TBXAS1, CD84, CMB9-22P13.1, CFAP97D1, SCIMP, IKZF3, CCDC141, TLR10,
LY96, XPNPEP3, ZSCAN5A, SAR1B, PNLIPRP1, SYNE4, C8orf34, FCAR, TMEM116, RP11-2I17.1, ANXA4, RPS20P22, SH2D3A, MAFF, CLEC3A, VAV1, ZIM3, ENPP6, ATAD3C, CD36, DGKB, ORAI2, DHODH, DISP2, MAN1C1,
FGD4, TMEM108, FCER1G, CD47, NEUROD2, DEPDC4, HINFP, MYL10, CCDC174, RP1-182O16.1, ANKRD12, CLEC7A, CPPED1, SPACA9, KCNA7, RUNX3, AIF1, ATG10, RP11-382D8.5, ZSWIM7, ACKR2, CREBRF, KCNJ3, RPL36A-HNRNPH2, ZNF382,
NIBAN3, UEVLD, DDX50P1, CCDC69, NR1I3, ZNF273, ZNF737, TMBIM4, CLEC4E, GABRB3, COX18, BTBD19, RP11-139K1.2, MTRNR2L3, KLRB1, GABARAPL2, CCDC24, TYROBP, TTC39B, APOBEC3D, CES4A, JMJD1C, DNTTIP2, SLFN12L, RP11-1348G14.1
